Organism: Homo sapiens
Source: miEAA, GO Annotations indirect mature

microRNAs (28):
hsa-miR-1302 hsa-miR-1827 hsa-miR-1910-3p hsa-miR-192-5p hsa-miR-193b-3p hsa-miR-204-3p hsa-miR-21-5p hsa-miR-215-5p hsa-miR-219b-3p hsa-miR-298 hsa-miR-302f hsa-miR-3192-5p hsa-miR-324-3p hsa-miR-4298 hsa-miR-4314 hsa-miR-4433a-3p hsa-miR-4646-5p hsa-miR-4649-3p hsa-miR-4785 hsa-miR-619-5p hsa-miR-622 hsa-miR-6506-5p hsa-miR-6511a-5p hsa-miR-665 hsa-miR-6815-3p
hsa-miR-6840-3p hsa-miR-92a-3p hsa-miR-92b-3p

microRNA set: regulation of endothelial cell differentiation (GO:0045601)
